ZNF438 (Homo sapiens): relations recorded in curated interaction databases

ZNF438 interacts with ACOT7 (IntAct/BioGRID) [PMID 32296183]; AURKB (BioGRID) [PMID 31586073]; BACH2 (IntAct/BioGRID) [PMID 32296183]; BANP (IntAct/BioGRID) [PMID 32296183]; BBC3 (IntAct/BioGRID) [PMID 32296183]; BYSL (IntAct/BioGRID) [PMID 32296183]; CDCA7L (IntAct/BioGRID) [PMID 32296183]; CDK18 (IntAct/BioGRID) [PMID 32296183]; CEP19 (IntAct/BioGRID) [PMID 32296183]; CYSRT1 (IntAct/BioGRID) [PMID 32296183]; DMRT3 (IntAct/BioGRID) [PMID 32296183]; DPH3 (IntAct/BioGRID) [PMID 32296183]; ESRRG (IntAct/BioGRID) [PMID 32296183]; FARS2 (IntAct/BioGRID) [PMID 32296183]; FRS3 (IntAct/BioGRID) [PMID 32296183]; FXR1 (IntAct/BioGRID) [PMID 32296183]; GOLGA2 (IntAct/BioGRID) [PMID 32296183]; GOLGA6L9 (IntAct/BioGRID) [PMID 32296183]; HAPLN2 (IntAct/BioGRID) [PMID 32296183]; KCTD7 (IntAct/BioGRID) [PMID 32296183]; KIF20A (BioGRID) [PMID 31586073]; KRT40 (IntAct/BioGRID) [PMID 32296183]; KRTAP10-1 (BioGRID) [PMID 32296183]; LGALS14 (IntAct/BioGRID) [PMID 32296183]; MAGOHB (IntAct/BioGRID) [PMID 32296183].
ZNF438 interacts with MCC (IntAct/BioGRID) [PMID 32296183]; MDFI (IntAct/BioGRID) [PMID 32296183]; MID2 (IntAct/BioGRID) [PMID 32296183]; MORF4L1 (IntAct/BioGRID) [PMID 32296183]; MORN3 (IntAct/BioGRID) [PMID 32296183]; MRPL11 (IntAct/BioGRID) [PMID 32296183]; MTUS2 (IntAct/BioGRID) [PMID 32296183]; MYLIP (IntAct/BioGRID) [PMID 32296183]; MYO15B (BioGRID) [PMID 32296183]; NEK6 (IntAct/BioGRID) [PMID 32296183]; NXF1 (IntAct/BioGRID) [PMID 32296183]; PIBF1 (BioGRID) [PMID 32296183]; PICK1 (IntAct/BioGRID) [PMID 32296183]; PIH1D2 (IntAct/BioGRID) [PMID 32296183]; PLEKHN1 (IntAct/BioGRID) [PMID 32296183]; PNMA1 (IntAct/BioGRID) [PMID 32296183]; PRMT7 (IntAct/BioGRID) [PMID 32296183]; PSMB1 (IntAct/BioGRID) [PMID 32296183]; RABEP1 (IntAct/BioGRID) [PMID 32296183]; RECK (BioGRID) [PMID 32296183]; RPP25 (IntAct/BioGRID) [PMID 32296183]; SCNM1 (IntAct/BioGRID) [PMID 32296183]; SET (IntAct/BioGRID) [PMID 32296183]; SMARCD1 (IntAct/BioGRID) [PMID 32296183]; SPANXN2 (IntAct/BioGRID) [PMID 32296183].
ZNF438 interacts with SSX2IP (IntAct/BioGRID) [PMID 32296183]; SUV39H1 (IntAct/BioGRID) [PMID 32296183]; SYT17 (IntAct/BioGRID) [PMID 32296183]; TBC1D22B (IntAct/BioGRID) [PMID 32296183]; TP53BP2 (BioGRID) [PMID 32296183]; TRAF2 (IntAct/BioGRID) [PMID 32296183]; TRAPPC2 (IntAct/BioGRID) [PMID 32296183]; TRAPPC2B (BioGRID) [PMID 32296183]; TRIM50 (IntAct/BioGRID) [PMID 32296183]; TSGA10 (IntAct/BioGRID) [PMID 32296183]; TSTD2 (IntAct/BioGRID) [PMID 32296183]; YES1 (IntAct/BioGRID) [PMID 32296183]; ZBTB8A (IntAct/BioGRID) [PMID 32296183]; ZNF143 (IntAct/BioGRID) [PMID 32296183]; ZNF17 (IntAct/BioGRID) [PMID 32296183]; ZNF202 (IntAct/BioGRID) [PMID 32296183]; ZNF526 (IntAct/BioGRID) [PMID 32296183]; ZNF629 (IntAct/BioGRID) [PMID 32296183]; ZNF648 (IntAct/BioGRID) [PMID 32296183]; ZRANB1 (IntAct/BioGRID) [PMID 32296183].